Organism: Mus musculus
Source: Alliance of Genome Resources disease annotations
Evidence codes: IEA electronic annotation

Associated genes (1):
- Kiz (kizuna centrosomal protein): implicated via orthology, IEA based on KIZ (Hsa)

Disease: retinitis pigmentosa 69
A retinitis pigmentosa that has material basis in mutation in the KIZ gene on chromosome 20p11.
Identifier: DOID:0110410
Synonyms: KIZ-related condition; KIZ-RELATED DISORDERS; KIZ-RELATED RETINOPATHY; RP69
Parent terms: is a autosomal recessive disease; is a retinitis pigmentosa
